Organism: Macaca mulatta
Source: Gene Ontology annotations
Aspect: biological process
Evidence codes: IEA electronic annotation

Genes annotated directly (1):
- MDGA1 (MAM domain containing glycosylphosphatidylinositol anchor 1): involved in, IEA

GO term: negative regulation of synaptic transmission, GABAergic
Any process that stops, prevents, or reduces the frequency, rate or extent of GABAergic synaptic transmission, the process of communication from a neuron to another neuron across a synapse using the neurotransmitter gamma-aminobutyric acid (GABA).
Identifier: GO:0032229
Synonyms: down regulation of synaptic transmission, GABAergic; down-regulation of synaptic transmission, GABAergic; downregulation of synaptic transmission, GABAergic
Parent terms: is a regulation of synaptic transmission, GABAergic; is a negative regulation of synaptic transmission
Regulates: negatively regulates synaptic transmission, GABAergic
